Pathway: mRNA decay by 5' to 3' exoribonuclease
Species: Rattus norvegicus
Database: Reactome, Enrichment Map gene sets
Identifier: R-RNO-430039.1
Note: members projected from human orthologs

Genes (14):
Lsm7 Dcp1a Dcp1b Lsm5 Dcp2 Lsm6 Lsm2 Lsm4 Lsm3 Patl1 Edc3 Lsm1 Edc4 Ddx6
